asbestos
Homo sapiens, Harmonizome dataset GeneRIF Biological Term Annotations

Fibrous incombustible mineral composed of magnesium and calcium silicates with or without other elements. (Chemical Entities of Biological Interest Ontology, CHEBI_46661)

Set type: biological term
Association: gene-biological term associations from literature-supported statements describing functions of genes
Measurement: association by literature curation

Genes (26):
IL1B BAP1 IL10 TP53 GSTM1 EGFR SOD3 BCL2 ERCC4 MAPK14 MAPK1 GSTP1 TNF KLRK1 NLRP3 ANGPT1 EPHX1 CXCR3 RHOA XRCC1 DUSP10 MAPK3 CD4 HMGB1 SOD2
IL6
